Drugs and their targets in the Therapeutic Target Database (DSigDB)
Organism: Homo sapiens

CHEMBL199127: inhibitor of PRKDC
AGN-PC-00BFFJ: inhibitor of PRKDC
CHEMBL360038: inhibitor of PRKDC
CHEMBL222821: inhibitor of PRKDC
KU-55933: inhibitor of PRKDC
7,8-Benzoflavone: inhibitor of PRKDC, CYP19A1
CHEMBL435507: inhibitor of PRKDC, MTOR
Compound 401: inhibitor of PRKDC, MTOR
sodium tetradecyl sulfate: inhibitor of PROC; drug s of PROC
CHEMBL93796: inhibitor of PROC
RPR-120844: inhibitor of PROC
CHEMBL191195: inhibitor of PSEN1, PSEN2
L-659989: inhibitor of PTAFR
CHEMBL449395: inhibitor of PTAFR
MK-287: inhibitor of PTAFR
Veraguensin: inhibitor of PTAFR
Apafant: antagonist of PTAFR; drug s of PTAFR
Ro-24-0238: inhibitor of PTAFR
CHEMBL297624: inhibitor of PTAFR
Rupatadine: inhibitor of PTAFR, HRH1
DIASTEREOMER 2: inhibitor of PTGDR
S-5751: antagonist of PTGDR
Tredaptive: antagonist of PTGDR; drug s of PTGDR
AZD5985: antagonist of PTGDR2; drug s of PTGDR2
CHEMBL247544: inhibitor of PTGDR2
CHEMBL397651: inhibitor of PTGDR2
CHEMBL245700: inhibitor of PTGDR2
CHEMBL214655: inhibitor of PTGDR2
UNII-2AD53WQ2CX: antagonist of PTGDR2; drug s of PTGDR2
CHEMBL397842: inhibitor of PTGDR2
CHEMBL246311: inhibitor of PTGDR2
2-(4-bromo-2-formylphenoxy)acetic acid: inhibitor of PTGDR2
CHEMBL246312: inhibitor of PTGDR2
CHEMBL603459: inhibitor of PTGDR2
CHEMBL245701: inhibitor of PTGDR2
CHEMBL245707: inhibitor of PTGDR2
2-[4-BROMO-2-(TERT-BUTYL)PHENOXY]ACETIC ACID: inhibitor of PTGDR2
CHEMBL384130: inhibitor of PTGDR2
CHEMBL247131: inhibitor of PTGDR2
CHEMBL394496: inhibitor of PTGDR2
